Brown-Vialetto-Van Laere syndrome 1
Homo sapiens, Rat Genome Database disease ontology annotations

A Brown-Vialetto-Van Laere syndrome that is characterized by progressive bulbar palsy with sensorineural deafness that has material basis in homozygous or compound heterozygous mutation in the C20ORF54 gene (SLC52A3) on chromosome 20p13.

Identifier: DOID:0080785
Synonyms: BVVLS1
Parent terms: is a Brown-Vialetto-Van Laere syndrome; is a autosomal recessive disease
Evidence codes: IAGP association of genotype and phenotype

Genes annotated directly (3):
- LINC01409 (long independently transcribed non-coding RNA 1409): IAGP from ClinVar PMID:25741868
- SLC52A2 (solute carrier family 52 member 2): IAGP from ClinVar PMID:24253200
- SLC52A3 (solute carrier family 52 member 3): IAGP from OMIM; IAGP from ClinVar PMID:16199547; IAGP from ClinVar PMID:17576681; 16 more
